Organism: Homo sapiens
Source: Rat Genome Database disease ontology annotations
Evidence codes: IAGP association of genotype and phenotype

Genes annotated directly (4):
- CHD7 (chromodomain helicase DNA binding protein 7): IAGP from ClinVar PMID:25741868
- SLC35A2 (solute carrier family 35 member A2): IAGP from ClinVar PMID:25741868
- PTEN (phosphatase and tensin homolog): IAGP from ClinVar PMID:21828076
- ZFX (zinc finger protein X-linked): IAGP from ClinVar PMID:25741868

Further genes annotated to more specific terms (21):
AMER1, ARID1B, CCND2, CHD4, DDX3X, ELN, ERF, GNAS, KIF7, KLHL17, LINS1, LRP2, NPR2, NSD1, OBSL1, OPHN1, SLC2A10, SYVN1, TAF1, TPM3, WWOX

Disease: Tracheobronchomalacia
A congenital or acquired condition of underdeveloped or degeneration of CARTILAGE in the TRACHEA and the BRONCHI. This results in a floppy non-rigid airway making patency difficult to maintain.
Identifier: DOID:9003700
Synonyms: Chondromalacia of Trachea and Bronchi; Tracheobronchomalacias
Parent terms: is a bronchial disease; is a cartilage disease; is a tracheal disease; is a Musculoskeletal Abnormalities
Child terms with annotated genes: tracheomalacia (17); Bronchomalacia (7)
